Set: ANKK1 human kinase ARCHS4 coexpression
Species: Homo sapiens
Database: Enrichr library ARCHS4 Kinases Coexp
Set type: genes whose expression correlates most with the named gene across public RNA-seq samples
Resource: http://amp.pharm.mssm.edu/archs4

Genes (299):
DNAH10, LBHD1, BNIP3P28, AMY1C, MAPK15, IGHVII-44-2D, SPATA18, IFT54, RP11-51L5.5, CCDC40, CHST6, CCDC191, MS4A8, NEK10, ODAD1, FCF1P5, LRRC10B, ACBD4, DNAAF6, NWD1, PPIL6, CD300LF, CLXN, RPL35P6, LRRC74B,
CCDC146, CCDC170, CFAP52, TTC21A, RP11-15G8.1, CYP3A43, CFAP141, CFAP91, ALDH3A1, NUGGC, RAB36, AP006285.2, CDC20B, RABL2A, CFAP53, RABL2B, ZFP28, CCDC78, DCDC2B, DRC7, ANKAR, RAB33B, PLEKHG7, LRRC43, PLEKHS1,
SNTN, CAPS, DNAAF8, LRRC46, MORN5, DNAH5, FAM216B, SLPI, EFCAB12, DRC9, SPAG6, DNAAF3, DNAI2, KATNIP, AQP5, MORN3, ODAD2, TMEM231, SEC14L3, CCDC157, TMC4, CABCOCO1, OR10AA1P, MICOS10, TSNAXIP1,
FAM131A, PIERCE1, CIMAP1B, CFAP100, VWA3A, ADGRD2, CCDC24, DENND6B, RSPH10B, CFAP43, CYP2F1, SAXO2, DRC3, TMA16P1, CETN2, CFAP44, DRC12, SPEF1, FHAD1, RPS15AP10, PRRT3, CXCL17, DNAI1, CCDC33, RP11-546M4.1,
STOML3, CIMIP1, PRR29, SPEF2, DHRS9, APOBEC4, CH17-60O17.11, CFAP157, DNAI3, FANK1, ANKMY1, PA2G4P3, MYCBPAP, ROPN1L, UPF2, PHYHD1, ZDHHC1, CFAP77, HOXA7, C2orf92, DNAH2, KCNE1, SPAG17, SCGB3A1, KIF19,
DNAH12, CLIC6, RP1, LRRC23, C10orf95, CCDC60, DUOX1, CCDC180, SCGB1A1, DNALI1, IFT27, ACTL11P, MSMB, C1orf87, EFHB, AP006285.1, AK7, MUC20, BEST4, TTLL9, LRRC71, TMEM190, CALHM1, DLEC1, SYTL1,
NHLRC4, C2orf81, GIPR, IGLL1, VWA5B1, CFAP184, LRTOMT, TIPE1, VWA3B, UGT2A1, GHR, ZBBX, CROCC2, BPIFA1, ALDH3B1, CIBAR2, ADH7, SPAG8, STMND1, MTHFD2L, C11orf16, CIMIP2C, CYP4B1, CIMIP2B, CFAP276,
TMEM232, WDR38, TOGARAM2, C7orf57, CATSPERD, C6orf118, GMEB1, POLN, CHST9, CR392000.1, IFT172, ZNF440, CFAP57, CTC-281F24.3, C20orf96, ANKUB1, DYNLRB2, EFHC1, DNAJB13, TCTN2, EVA1C, BNIP3P22, MAP3K19, CACNG6, ABCA13,
TEKT1, TTC16, VWA7, ECRG4, TPPP3, WFDC6, SAXO4, GAS2L2, CCDC17, CDHR4, CFAP73, AL353898.1, ZNF44, UBXN10, CRACDL, MAB21L3, HYDIN, BPIFB1, CYP2B7P, ZMYND10, MUC4, NPHP1, DCDC1, KIAA2012, RSPH4A,
KIF6, TSPAN19, DNAI7, CATIP, TRBV4-3, AC068044.1, CDHR3, CNGA4, ZNF839, CFAP126, HOATZ, CFAP46, ARMC3, LRIG2, DNAH3, CFAP65, GLB1L, RSPH10B2, IL5RA, ERN2, WFDC2, CAPSL, CFAP74, CD164L2, NECTIN4-AS1,
CFAP70, TSPAN1, DTHD1, ODAD4, DNAH7, CROCC, AOX3P, ERICH3, ODAD3, ATP2C2, CFAP263, TUBA4B, DNAH1, LDLRAD1, DRC1, CFAP90, DNAH9, FRMPD2, CCDC190, RP11-467J12.4, CIB1, FAM81B, SLC44A4, BAIAP3, CFAP97D1,
LRRC18, LOC102723475, RSPH1, BBOF1, LRRC56, TTLL10, COQ8B, CFAP221, ECT2L, CD33, TBX6, RP4-635E18.9, CFAP45, DNAH6, TEKT4, CEP126, HSP90AA5P, PAX6, FOXJ1, AGBL2, ZNF969P, CIMAP3, TTC29, C11orf97
